Organism: Homo sapiens
Source: Harmonizome dataset GeneRIF Biological Term Annotations
Set type: biological term
Association: gene-biological term associations from literature-supported statements describing functions of genes
Measurement: association by literature curation

Genes (7):
CTSD EXTL3 FHIT HSD3B1 IL17A IL6 REG1A

Set: tumorlike
